# apolipoprotein A-I receptor activity (GO:0034188)

Organism: Homo sapiens
Source: miEAA, GO Annotations indirect mature

microRNAs (20):
- hsa-miR-106b-5p
- hsa-miR-128-3p
- hsa-miR-148a-5p
- hsa-miR-17-5p
- hsa-miR-19a-3p
- hsa-miR-20a-5p
- hsa-miR-20b-5p
- hsa-miR-26a-5p
- hsa-miR-26b-5p
- hsa-miR-27a-3p
- hsa-miR-27b-3p
- hsa-miR-302a-3p
- hsa-miR-335-5p
- hsa-miR-33a-3p
- hsa-miR-33a-5p
- hsa-miR-33b-3p
- hsa-miR-33b-5p
- hsa-miR-519d-3p
- hsa-miR-613
- hsa-miR-93-5p
